Gene list: PMC3104011__F2
Species: Homo sapiens
Database: Harmonizome dataset PFOCR Pathway Figure Associations 2023
Description: miRNAs regulate DSB DDR through modulating the core protein components of various pathways (Pathway Figure Optical Character Recognition, )
Study: PMC3104011
Link: https://pfocr.wikipathways.org/figures/PMC3104011__F2.html
Set type: pathway

Genes (19):
RAD51, MRE11, XRCC4, PLK1, RNF168, BRCA1, MDM2, CDK1, LIG4, RAD51C, BRCA2, ATR, MDC1, CDC25A, CDK2, FAS, RAD51B, CDC25C, BAX
